Organism: Sus scrofa
Source: Gene Ontology annotations
Aspect: biological process
Evidence codes: IEA electronic annotation

Genes annotated directly: involved in, IEA (8):
TSPAN6, SEC14L1, RNF39, MARCHF5, TAX1BP1, TARBP2, LOC102165807, TNFAIP3

Further genes annotated to more specific terms (38):
- AARS2 (alanyl-tRNA synthetase 2, mitochondrial)
- ABHD17A (abhydrolase domain containing 17A, depalmitoylase)
- ABHD8 (abhydrolase domain containing 8)
- BANF1 (barrier to autointegration nuclear assembly factor 1)
- DHX58 (DExH-box helicase 58)
- ENPP3 (ectonucleotide pyrophosphatase/phosphodiesterase 3)
- ERBIN (erbb2 interacting protein)
- F2RL1 (F2R like trypsin receptor 1)
- FBXL2 (F-box and leucine rich repeat protein 2)
- GPATCH3 (G-patch domain containing 3)
- HSPA8 (heat shock protein family A (Hsp70) member 8)
- LYPLAL1 (lysophospholipase like 1)
- NLRC3 (NLR family CARD domain containing 3)
- NPLOC4 (NPL4 homolog, ubiquitin recognition factor)
- OGT (O-linked N-acetylglucosamine (GlcNAc) transferase)
- PARP1 (poly(ADP-ribose) polymerase 1)
- PELI2 (pellino E3 ubiquitin protein ligase family member 2)
- PLD3 (phospholipase D family member 3)
- PLD4 (phospholipase D family member 4)
- PPP6C (protein phosphatase 6 catalytic subunit)
- PPT1 (palmitoyl-protein thioesterase 1)
- PRKDC (protein kinase, DNA-activated, catalytic subunit)
- PTPN22 (protein tyrosine phosphatase non-receptor type 22)
- RAB7B (RAB7B, member RAS oncogene family)
- RIOK3 (RIO kinase 3)
- RNF125 (ring finger protein 125)
- RNF170 (ring finger protein 170)
- SMPDL3A (sphingomyelin phosphodiesterase acid like 3A)
- SPSB3 (splA/ryanodine receptor domain and SOCS box containing 3)
- TKFC (triokinase and FMN cyclase)
- TREM2 (triggering receptor expressed on myeloid cells 2)
- TREX1 (three prime repair exonuclease 1)
- TRIM65 (tripartite motif containing 65)
- UBQLN1 (ubiquilin 1)
- USP18 (ubiquitin specific peptidase 18)
- ZDHHC18 (zinc finger DHHC-type palmitoyltransferase 18)
- ZNFX1 (zinc finger NFX1-type containing 1)
- ZNRF4 (zinc and ring finger 4)

GO term: negative regulation of cytoplasmic pattern recognition receptor signaling pathway
Any process that stops, prevents, or reduces the frequency, rate or extent of the series of a cytoplasmic pattern recognition receptor signaling pathway.
Identifier: GO:0039532
Synonyms: negative regulation of cytosolic pattern recognition receptor signaling pathway
Parent terms: is a negative regulation of immune system process; is a regulation of cytoplasmic pattern recognition receptor signaling pathway; is a negative regulation of intracellular signal transduction
Regulates: negatively regulates cytoplasmic pattern recognition receptor signaling pathway
Child terms with annotated genes: negative regulation of toll-like receptor 3 signaling pathway (4); negative regulation of toll-like receptor 9 signaling pathway (4); negative regulation of MDA-5 signaling pathway (3); negative regulation of RIG-I signaling pathway (5); negative regulation of nucleotide-binding domain, leucine rich repeat containing receptor signaling pathway (4); negative regulation of inflammasome-mediated signaling pathway (9); negative regulation of cGAS/STING signaling pathway (13)
